3-hydroxy-3-methylglutaryl-CoA lyase deficiency
Drosophila melanogaster, Alliance of Genome Resources disease annotations

An amino acid metabolic disorder characterized by metabolic acidosis without ketonuria, hypoglycemia, and a characteristic pattern of elevated urinary organic acid metabolites, including 3-hydroxy-3-methylglutaric, 3-methylglutaric, and 3-hydroxyisovaleric acids that has material basis in homozygous or compound heterozygous mutation in the HMGCL gene on chromosome 1p36.11.

Identifier: DOID:0070541
Synonyms: 3-hydroxy 3-methyl glutaric aciduria; 3-hydroxy-3-methylglutaric aciduria; 3-hydroxy-3-methylglutaryl-coenzyme A lyase deficiency; 3-hydroxyl 3-methyl glutaric aciduria; deficiency of hydroxymethylglutaryl-CoA lyase; HMGCLD
Parent terms: is a autosomal recessive disease; is a amino acid metabolic disorder
Evidence codes: IEA electronic annotation

Associated genes (1):
- Hmgcl (3-Hydroxymethyl-3-methylglutaryl-CoA lyase): implicated via orthology, IEA based on HMGCL (Hsa), Y71G12B.10 (Cel)
